Signature: Breast_Nam08_30genes_UpregulatedGeneList
Species: Homo sapiens
Database: GeneSigDB
Description: Table 1. Selected list of differentially expressed genes in Br4 cells (Up-regulated) Up-Regulated Genes
Tissue: Breast
Study organism: Human
Platform: affy_U133Plus2
Source paper: PMID 18593982, UpregulatedGeneList1

Genes (30):
AGO2 ANGPT1 ANGPT2 APH1B BCL10 BCL2L1 CDC25C CDC27 CDCA4 EGFR FAIM FES FGF1 FGFR1 GADD45A HDAC3 HES4 JAG2 JUN MERTK MSI2 NRAS NUMB PSEN1 RRAS2
SRC VEGFA VMP1 WNT3 XIAP
